# lipoprotein lipid oxidation

Organism: Sus scrofa
Source: Gene Ontology annotations
Aspect: biological process
Evidence codes: IEA electronic annotation

The modification of a lipoprotein by oxidation of the lipid group.

Genes annotated directly (1):
- SAMD1 (sterile alpha motif domain containing 1): involved in, IEA

Identifier: GO:0034439
Parent terms: is a lipid oxidation; is a lipoprotein oxidation
